GO term: negative regulation of synaptic transmission, dopaminergic
Species: Gallus gallus
Database: Gene Ontology annotations
Description: Any process that stops, prevents, or reduces the frequency, rate or extent of dopaminergic synaptic transmission, the process of communication from a neuron to another neuron across a synapse using the neurotransmitter dopamine.
Identifier: GO:0032227
Synonyms: down regulation of synaptic transmission, dopaminergic; down-regulation of synaptic transmission, dopaminergic; downregulation of synaptic transmission, dopaminergic
Parent terms: is a regulation of synaptic transmission, dopaminergic; is a negative regulation of synaptic transmission
Regulates: negatively regulates synaptic transmission, dopaminergic
Aspect: biological process
Evidence codes: IBA biological aspect of ancestor

Genes annotated directly (1):
- PMCH (pro-melanin concentrating hormone): involved in, IBA
